# WAY-383733

Organism: Homo sapiens
Source: Probes & Drugs

Targets (10):
- HPGD (15-hydroxyprostaglandin dehydrogenase): biochemical pActivity 4.5
- FFP: biochemical pActivity 4.7
- LEF: biochemical pActivity 4.9
- POLB (DNA polymerase beta): biochemical pActivity 4.65
- TSHR (thyroid stimulating hormone receptor): biochemical pActivity 4.6
- ALDH1A1 (aldehyde dehydrogenase 1 family member A1): biochemical pActivity 4.9
- MAPK1 (mitogen-activated protein kinase 1): biochemical pActivity 5.3
- MAPT (microtubule associated protein tau): biochemical pActivity 4.4
- HSD17B10 (hydroxysteroid 17-beta dehydrogenase 10): biochemical pActivity 4.6
- FTL (ferritin light chain): biochemical pActivity 4.65
